NONMMUG007882
Mus musculus, miEAA, NPInter mature

microRNAs (4):
- mmu-miR-192-5p
- mmu-miR-215-5p
- mmu-miR-7b-5p
- mmu-miR-99a-5p
